Organism: Mus musculus
Source: Mouse Genome Informatics, Mammalian Phenotype annotations of single-gene genotypes

Genes whose perturbation gives this phenotype (81):
- Epg5 (ectopic P-granules 5 autophagy tethering factor): Epg5<tm1Ygz>/Epg5<tm1Ygz> PMID:23479740
- Col25a1 (collagen, type XXV, alpha 1): Col25a1<tm1.1Tiwa>/Col25a1<tm1.1Tiwa> PMID:24453327
- Mbnl1 (muscleblind like splicing regulator 1): Mbnl1<tm1Sws>/Mbnl1<tm1Sws> PMID:14671308
- Des (desmin): Des<tm1Cba>/Des<tm1Cba> PMID:18490514; Des<tm1.1Ccrs>/Des<tm1.1Ccrs> PMID:25394388
- Synm (synemin, intermediate filament protein): Synm<tm1.1Ics>/Synm<tm1.1Ics> PMID:25179606
- Mrps34 (mitochondrial ribosomal protein S34): Mrps34<m1Anu>/Mrps34<m1Anu> PMID:25816300
- Srpk3 (serine/arginine-rich protein specific kinase 3): Srpk3<tm1Eno>/Srpk3<tm1Eno> PMID:16140986; Srpk3<tm1Eno>/Y PMID:16140986
- Scn4a (sodium channel, voltage-gated, type IV, alpha): Scn4a<m1Aaa>/Scn4a<+> PMID:25348630
- Sgca (sarcoglycan, alpha (dystrophin-associated glycoprotein)): Sgca<tm1Kcam>/Sgca<tm1Kcam> PMID:9744877
- Ryr1 (ryanodine receptor 1, skeletal muscle): Ryr1<tm1Tno>/Ryr1<tm1Tno> PMID:7515481; Ryr1<m1Nisw>/Ryr1<+> PMID:25564733
- Cacna1s (calcium channel, voltage-dependent, L type, alpha 1S subunit): Cacna1s<tm1.1Cann>/Cacna1s<tm1.1Cann> PMID:23187123
- Mybpc2 (myosin binding protein C, fast-type): Mybpc2<tm1Ssad>/Mybpc2<tm1Ssad> PMID:33888578
- Flnc (filamin C, gamma): Flnc<tm1Lmk>/Flnc<tm1Lmk> PMID:16914736
- Lmod3 (leiomodin 3 (fetal)): Lmod3<em1Eno>/Lmod3<em1Eno> PMID:25774500
- Asah1 (N-acylsphingosine amidohydrolase 1): Asah1<tm1.2Geno>/Asah1<tm1.2Geno> PMID:29908121
- Ighmbp2 (immunoglobulin mu DNA binding protein 2): Ighmbp2<nmd-2J>/Ighmbp2<nmd-2J> PMID:15069027
- Dysf (dysferlin): Dysf<tm1Kcam>/Dysf<tm1Kcam> PMID:12736685; Dysf<tm1Meho>/Dysf<tm1Meho> PMID:15254015; Dysf<prmd>/Dysf<prmd> PMID:15254015
- Klhl31 (kelch-like 31): Klhl31<em1Eno>/Klhl31<em1Eno> PMID:28872460
- Trim72 (tripartite motif-containing 72): Trim72<tm1Hta>/Trim72<tm1Hta> PMID:19043407; Trim72<tm1Ygko>/Trim72<tm1Ygko> PMID:20139895
- Fhl1 (four and a half LIM domains 1): Fhl1<tm1.1Mihi>/Y PMID:25274776
- Tnnt1 (troponin T1, skeletal, slow): Tnnt1<tm1Jin>/Tnnt1<tm1Jin> PMID:24445317; Tnnt1<tm1.2Jin>/Tnnt1<tm1.2Jin> PMID:24445317
- App (amyloid beta precursor protein): App<tm2.1Ldad>/App<tm2.1Ldad> PMID:21103325
- Actmap (actin maturation protease): Actmap<em1Nki>/Actmap<em1Nki> PMID:36173861
- Tcap (titin-cap): Tcap<tm1Mkc>/Tcap<tm1Mkc> PMID:20233748
- Gmppa (GDP-mannose pyrophosphorylase A): Gmppa<tm1d(EUCOMM)Wtsi>/Gmppa<tm1d(EUCOMM)Wtsi> PMID:33755596
- Dag1 (dystroglycan 1): Dag1<tm4.1Kcam>/Dag1<tm4.1Kcam> PMID:21388311
- Dnm2 (dynamin 2): Dnm2<tm1.1Ics>/Dnm2<tm1.1Ics> PMID:20858595
- Ttn (titin): Ttn<tm1.1Isrd>/Ttn<tm1.1Isrd> PMID:20855473
- Afg3l2 (AFG3-like AAA ATPase 2): Afg3l2<par>/Afg3l2<par> PMID:18337413; Afg3l2<Emv66>/Afg3l2<Emv66> PMID:18337413
- Col6a1 (collagen, type VI, alpha 1): Col6a1<tm1Gmb>/Col6a1<+> PMID:9817932
- Myh4 (myosin, heavy polypeptide 4, skeletal muscle): Myh4<arl>/Myh4<arl> PMID:22199023
- Comp (cartilage oligomeric matrix protein): Comp<tm1Mbri>/Comp<tm1Mbri> PMID:19808781
- Mbnl2 (muscleblind like splicing factor 2): Mbnl2<Gt(RRK149)Byg>/Mbnl2<Gt(RRK149)Byg> PMID:18213585
- Selenon (selenoprotein N): Selenon<tm1.2Mred>/Selenon<tm1.2Mred> PMID:21858002
- Hspg2 (perlecan (heparan sulfate proteoglycan 2)): Hspg2<tm1.1Soni>/Hspg2<tm1.1Soni> PMID:18647752
- Trim32 (tripartite motif-containing 32): Trim32<Gt(BGA355)Byg>/Trim32<Gt(BGA355)Byg> PMID:19155210; Trim32<tm1Spc>/Trim32<tm1Spc> PMID:21775502; Trim32<tm1Hdin>/Trim32<tm1Hdin> PMID:22299041
- Pabpn1 (poly(A) binding protein, nuclear 1): Pabpn1<tm1.2Gpvl>/Pabpn1<+> PMID:28575395
- Cav3 (caveolin 3): Cav3<tm1Ncnp>/Cav3<tm1Ncnp> PMID:19535499
- Capn3 (calpain 3): Capn3<tm1.1Hiso>/Capn3<tm1.1Hiso> PMID:20592470
- Xk (X-linked Kx blood group antigen, Kell and VPS13A binding protein): Xk<tm1Ariv>/Xk<tm1Ariv> PMID:24405768
- Lama2 (laminin, alpha 2): Lama2<dy>/Lama2<dy> PMID:3440862; Lama2<dy>/Lama2<dy> PMID:16589799; Lama2<dy-Pas>/Lama2<dy-Pas> PMID:12609503
- Chchd10 (coiled-coil-helix-coiled-coil-helix domain containing 10): Chchd10<em8Lutzy>/Chchd10<+> PMID:30877432
- Pfkm (phosphofructokinase, muscle): Pfkm<tm1Fbos>/Pfkm<tm1Fbos> PMID:19696889
- Plec (plectin): Plec<tm5Gwi>/Plec<tm5Gwi> PMID:18490514
- Syne1 (spectrin repeat containing, nuclear envelope 1): Syne1<tm1.1Chen>/Syne1<tm1.1Chen> PMID:19864491
- Obscn (obscurin, cytoskeletal calmodulin and titin-interacting RhoGEF): Obscn<tm1Chen>/Obscn<tm1Chen> PMID:19584095
- Asnsd1 (asparagine synthetase domain containing 1): Asnsd1<Gt(OST460318)Lex>/Asnsd1<Gt(OST460318)Lex> PMID:32638637
- Vapb (vesicle-associated membrane protein, associated protein B and C): Vapb<tm1.1Tsud>/Vapb<tm1.1Tsud> PMID:26362257
- Col6a3 (collagen, type VI, alpha 3): Col6a3<tm1Chu>/Col6a3<tm1Chu> PMID:23564457; Col6a3<tm2.1Chu>/Col6a3<tm2.1Chu> PMID:24563484; Col6a3<tm2.1Chu>/Col6a3<+> PMID:24563484
- Nrg1 (neuregulin 1): Nrg1<tm1Lwr>/Nrg1<tm1Lwr> PMID:10707974
- Pomgnt1 (protein O-linked mannose beta 1,2-N-acetylglucosaminyltransferase): Pomgnt1<Gt(OST179231)Lex>/Pomgnt1<Gt(OST179231)Lex> PMID:16458488
- Cryab (crystallin, alpha B): Cryab<tm1.1Ady>/Cryab<tm1.1Ady> PMID:21445271; Cryab<tm1.1Ady>/Cryab<+> PMID:21445271
- Apobec2 (apolipoprotein B mRNA editing enzyme, catalytic polypeptide 2): Apobec2<tm1Msn>/Apobec2<tm1Msn> PMID:20022958
- Fkrp (fukutin related protein): Fkrp<tm1Itl>/Fkrp<tm1Itl> PMID:20675713; Fkrp<tm1Scbr>/Fkrp<tm1Scbr> PMID:19155270; Fkrp<tvrm53>/Fkrp<tvrm53> PMID:28859131
- Fbn2 (fibrillin 2): Fbn2<mz>/Fbn2<mz> PMID:20161761
- Gt(ROSA)26Sor (gene trap ROSA 26, Philippe Soriano): Gt(ROSA)26Sor<tm407(H1/tetO-RNAi:Large)Arte>/Gt(ROSA)26Sor<+> PMID:24132234
- Mtm1 (X-linked myotubular myopathy gene 1): Mtm1<tm1Itl>/Y PMID:22068590; Mtm1<Gt(OST290577)Lex>/Y PMID:23109424
- Stim1 (stromal interaction molecule 1): Stim1<tm1.1Pg>/Stim1<+> PMID:31666234; Stim1<tm3Ics>/Stim1<+> PMID:30576443
- Mmp14 (matrix metallopeptidase 14 (membrane-inserted)): Mmp14<tm1Ski>/Mmp14<tm1Ski> PMID:16926191
- Myf5 (myogenic factor 5): Myf5<tm2Tajb>/Myf5<tm2Tajb> PMID:17961534
- Scyl1 (SCY1-like 1 (S. cerevisiae)): Scyl1<tm1.1Spel>/Scyl1<tm1.1Spel> PMID:23175812
- Stac3 (SH3 and cysteine rich domain 3): Stac3<tm1a(KOMP)Wtsi>/Stac3<tm1a(KOMP)Wtsi> PMID:23626854; Stac3<tm1a(KOMP)Wtsi>/Stac3<tm1a(KOMP)Wtsi> PMID:23818578
- Itga7 (integrin alpha 7): Itga7<tm1Umr>/Itga7<tm1Umr> PMID:9354797; Itga7<tm1Burk>/Itga7<tm1Burk> PMID:22798625
- Tln2 (talin 2): Tln2<tm1.1Crit>/Tln2<tm1.1Crit> PMID:19793892; Tln2<tm2Crit>/Tln2<tm2Crit> PMID:22925892
- Meox2 (mesenchyme homeobox 2): Meox2<tm1Vpa>/Meox2<tm1Vpa> PMID:10403250
- Lamc1 (laminin, gamma 1): Lamc1<tm1Strl>/Lamc1<tm1.2Strl> PMID:22767514
- Vcp (valosin containing protein): Vcp<tm1Itl>/Vcp<+> PMID:20957154; Vcp<tm1Itl>/Vcp<tm1Itl> PMID:23029473
- Chkb (choline kinase beta): Chkb<rmd>/Chkb<rmd> PMID:16371353
- Sgcb (sarcoglycan, beta (dystrophin-associated glycoprotein)): Sgcb<tm1Oza>/Sgcb<tm1Oza> PMID:10441321
- bella: bella/bella PMID:22028674
- Samd4 (sterile alpha motif domain containing 4): Samd4<m1Btlr>/Samd4<m1Btlr> PMID:24799716
- Col13a1 (collagen, type XIII, alpha 1): Col13a1<tm3.1Pih>/Col13a1<tm3.1Pih> PMID:28369367; Col13a1<tm4.1Pih>/Col13a1<tm4.1Pih> PMID:28369367
- Als2 (alsin Rho guanine nucleotide exchange factor): Als2<tm1Jei>/Als2<tm1Jei> PMID:16321985
- Ano5 (anoctamin 5): Ano5<tm1Lrk>/Ano5<tm1Lrk> PMID:26911675
- H6pd (hexose-6-phosphate dehydrogenase (glucose 1-dehydrogenase)): H6pd<tm1Pmst>/H6pd<tm1Pmst> PMID:21106871
- Large1 (LARGE xylosyl- and glucuronyltransferase 1): Large1<myd>/Large1<myd> PMID:7602333
- Nedd4 (neural precursor cell expressed, developmentally down-regulated 4): Nedd4<Gt(XA209)Byg>/Nedd4<Gt(XA209)Byg> PMID:18812566
- Lmna (lamin A): Lmna<tm2.1Gbon>/Lmna<tm2.1Gbon> PMID:22090424
- Ar (androgen receptor): Ar<tm4(AR)Dmr>/Y PMID:16981011
- Zfp106 (zinc finger protein 106): Zfp106<tm1a(KOMP)Wtsi>/Zfp106<tm1a(KOMP)Wtsi> PMID:26604141
- Dmd (dystrophin, muscular dystrophy): Dmd<mdx>/Dmd<mdx> PMID:3440862; Dmd<mdx>/Dmd<mdx> PMID:26566673; Dmd<mdx>/Y PMID:19535499; 14 more

Phenotype: centrally nucleated skeletal muscle fibers
cell nuclei are located at a position in the center of the skeletal myofiber, instead of their normal location at the periphery of the fiber; may be indicative of centronuclear myopathy
Identifier: MP:0009404
Synonyms: centrally localized nuclei in skeletal muscle fibers; centrally localized nuclei in skeletal muscle fibres; centrally nucleated skeletal muscle fibres; nuclear rowing in muscle
Parent terms: is a abnormal skeletal muscle fiber morphology
